Organism: Mus musculus
Source: Gene Ontology annotations
Aspect: biological process
Evidence codes: IEA electronic annotation; IGI genetic interaction; IMP mutant phenotype; ISO sequence orthology; ISS sequence or structural similarity

Genes annotated directly (7):
- Sirt2 (sirtuin 2): involved in, IMP PMID:24334550
- Gja1 (gap junction protein, alpha 1): involved in, ISO
- Wnt5a (WNT family member 5A): acts upstream of or within, IGI with Wnt4 (positively regulates meiotic nuclear division) PMID:20106871
- Dazl (deleted in azoospermia-like): acts upstream of or within, IMP PMID:14611631
- Npm2 (nucleophosmin/nucleoplasmin 2): involved in, ISS; IEA; ISO
- Wnt4 (WNT family member 4): acts upstream of or within, IGI with Wnt5a (positively regulates meiotic nuclear division) PMID:20106871
- Ooep (oocyte expressed protein): involved in, IMP PMID:29955025

Further genes annotated to more specific terms (15):
- Dmrt1 (doublesex and mab-3 related transcription factor 1)
- Meiosin (meiosis initiator)
- Ube2b (ubiquitin-conjugating enzyme E2B)
- Npr2 (natriuretic peptide receptor 2)
- Msx1 (msh homeobox 1)
- Prdm9 (PR domain containing 9)
- Rad51ap1 (RAD51 associated protein 1)
- Msx2 (msh homeobox 2)
- Stra8 (stimulated by retinoic acid gene 8)
- Piwil2 (piwi-like RNA-mediated gene silencing 2)
- Plcb1 (phospholipase C, beta 1)
- Camk2b (calcium/calmodulin-dependent protein kinase II, beta)
- Fbxo5 (F-box protein 5)
- Eif4g3 (eukaryotic translation initiation factor 4 gamma, 3)
- Redic1 (regulator of DNA class I crossover intermediates 1)

GO term: positive regulation of meiotic nuclear division
Any process that activates or increases the frequency, rate or extent of meiosis.
Identifier: GO:0045836
Synonyms: positive regulation of meiosis; up regulation of meiosis; up-regulation of meiosis; upregulation of meiosis
Parent terms: is a regulation of meiotic nuclear division; is a positive regulation of meiotic cell cycle; is a positive regulation of nuclear division; is a positive regulation of cell cycle process
Regulates: positively regulates meiotic nuclear division
Child terms with annotated genes: positive regulation of reciprocal meiotic recombination (4); positive regulation of meiosis I (5); activation of meiosis (7)
